poly(C) RNA binding
Homo sapiens, Gene Ontology annotations

Binding to a sequence of cytosine residues in an RNA molecule.

Identifier: GO:0017130
Synonyms: poly(rC) binding
Parent terms: is a poly-pyrimidine tract binding
Aspect: molecular function
Evidence codes: IDA direct assay

Genes annotated directly (1):
- HNRNPU (heterogeneous nuclear ribonucleoprotein U): enables, IDA PMID:8174554

Shown not to apply (1):
- PABPC4 (poly(A) binding protein cytoplasmic 4): enables, IDA PMID:8524242
